Set: IgA Deficiency
Species: Homo sapiens
Database: Harmonizome dataset HuGE Navigator Gene-Phenotype Associations
Description: A B cell deficiency that is an autosomal recessive disorder caused by mutation in the IgA (CD79 alpha) antigen receptor. (Human Disease Ontology, DOID_0060025)
Set type: phenotype
Association: gene-phenotype associations by automated GWAS curation
Measurement: genetic association by text-mining

Genes (20):
- IL10 (interleukin 10)
- IGHA1 (immunoglobulin heavy constant alpha 1)
- IL6 (interleukin 6)
- ICOS (inducible T cell costimulator)
- XBP1 (X-box binding protein 1)
- PRDM1 (PR/SET domain 1)
- HLA-DRA (major histocompatibility complex, class II, DR alpha)
- HLA-B (major histocompatibility complex, class I, B)
- HLA-A (major histocompatibility complex, class I, A)
- TLR3 (toll like receptor 3)
- HLA-DQB1 (major histocompatibility complex, class II, DQ beta 1)
- PTPN22 (protein tyrosine phosphatase non-receptor type 22)
- HLA-DQA1 (major histocompatibility complex, class II, DQ alpha 1)
- MSH5 (mutS homolog 5)
- CTLA4 (cytotoxic T-lymphocyte associated protein 4)
- IFIH1 (interferon induced with helicase C domain 1)
- HLA-DRB1 (major histocompatibility complex, class II, DR beta 1)
- CLEC16A (C-type lectin domain containing 16A)
- TNF (tumor necrosis factor)
- TNFRSF13B (TNF receptor superfamily member 13B)
